# tRNA binding

Organism: Homo sapiens
Source: Harmonizome dataset GO Molecular Function Annotations 2023
Set type: molecular function
Association: gene-molecular function associations from curated gene annotations
Measurement: association by literature curation

Interacting selectively and non-covalently with transfer RNA. (Gene Ontology, GO_0000049)

Genes (52):
DARS2, XPOT, EIF2S3B, AIMP1, CARS1, EEF1A1, NSUN6, SLFN13, PUS1, MRPS27, EIF2S3, CTU1, TRNT1, YARS2, HSD17B10, ALKBH1, PTCD1, TYW5, MTRFR, SSB, TRNAU1AP, PSTK, C6orf52, ALKBH8, TRMT10A,
TRMT9B, NSUN2, YRDC, ELP1, TRMT10B, NAT10, DALRD3, IFIT5, SARS1, AARS2, TRMT10C, EIF2S1, SLFN11, RPUSD4, ELP5, IGHMBP2, TERT, MTRES1, GTSF1, SARS2, KARS1, NEMF, SEPSECS, AARS1, EIF2AK4,
THG1L, FARS2

Link: http://amigo.geneontology.org/amigo/term/GO:0000049
